# U87MG_CENTRAL_NERVOUS_SYSTEM

Organism: Homo sapiens
Source: Harmonizome dataset CCLE Cell Line Proteomics
Set type: cell line
Association: gene-cell line associations by differential expression of genes across cell lines
Measurement: protein expression by mass spectrometry

Glioblastoma cell line (Cancer Cell Line Encyclopedia)

Genes (312):
CLNS1A, DGKH, NAAA, SCEL, CRIPT, SIDT2, KBTBD11, OGFOD2, SOX9, FILIP1, PPIG, TYW5, ELL2, GRB7, BAZ2A, ABCC5, HDAC2, TMEM179B, SDHAF3, SSX2IP, CLCN3, DHRS13, NDUFA5, ANXA13, DPAGT1,
VPS13B, MEST, FCRLA, POLG, GRK6, EDRF1, CYB5R2, TRAF7, MISP, CDH1, PRIM2, MTIF3, GABPB1, RGN, CRCP, STK35, SHC1, NSMCE3, C22orf39, FTO, UBE3B, TMEM97, TOR4A, AGPAT1, ZZZ3,
PUSL1, L3MBTL2, CCT4, RPL5, UBTD1, CHKA, DCAF7, MTMR3, HLA-B, OSBPL5, GINS4, FAF1, MBD1, NPEPPS, PFAS, PAPSS1, FKBPL, ZC3HAV1L, SCARB1, MRPL49, CAB39L, FAM221A, FASTKD5, PQBP1, PPP3CA,
EPHX2, CXXC1, PLOD3, ORC6, ZFP36L1, YWHAG, TNIP2, PTPRF, ZDHHC18, ISG15, UBQLN2, RRP1, GET1, RXRB, SSB, ATG9A, TMX3, REPS2, PRKCQ, TAPBP, FKRP, HMGN4, THBS3, CCT7, KRR1,
TMEM208, DDR2, MLLT11, ANKRD46, SRSF5, SLC37A2, RAD51AP1, OSTC, HPS6, XIAP, PTPN18, TSG101, HCFC1, PRR12, SEPHS2, ZNF579, IRF5, CLUH, STXBP2, TRAF4, DMAC2L, SMS, CARD16, C1orf50, DIS3L,
PCDH1, GALNS, CYRIA, MED16, PLCB2, SRSF6, ENG, SRSF1, FLI1, SALL1, SLC25A16, UNC13D, MTOR, LEMD2, RBMX, TTC4, MED19, ELP1, GNS, PYM1, NCKAP1L, RUSC1, NIF3L1, ABHD11, PPM1H,
FAM3A, BOLA3, APLF, RALGAPA1, CHMP5, CHAF1B, PTEN, SKP2, FDXR, SLC6A6, AFDN, COA7, FSCN1, SUV39H2, RPL17, DESI1, DCDC1, VPS72, KRT15, SUPT6H, VPS4B, SS18L1, PM20D2, UBAP2L, COQ8A,
RPS6KA2, DYNLL2, SMARCB1, C8orf33, IMMP1L, PCNX3, LRATD1, ARG2, USP10, PKP3, NBN, RREB1, FBRS, UBASH3A, CCNA2, HS2ST1, NAT1, SMARCA1, NR2F6, CCDC82, OGA, LIN9, RPS19, BAHD1, MAD2L2,
INTS12, DNAJA3, CDC42BPG, RCC2, MTRFR, PPFIBP1, CYCS, SEPTIN2, RWDD2B, IQGAP3, METTL18, PREB, CDC25B, TRUB2, MLF1, BAIAP2L1, LRRC1, ZNF638, RPP30, CCDC90B, RPA1, ANK3, TRIM29, CUL7, ZC3H12C,
DNAJC9, CNN2, MTX2, SRSF9, NANS, CARD19, ARL1, VSIG10, SEPHS1, ANLN, TNFSF13B, RTEL1, SPNS1, LYPLA1, CYP2U1, ZFHX3, MAGEA8, RNF2, FXR1, MAP7D2, MXRA8, CDK13, CC2D1B, IFI30, HDAC5,
RAB20, C14orf93, ITPKB, CCDC106, ACADS, LYRM4, RRAGD, DMAC2, SIRT5, CDK1, LRIG2, ARMC10, TLE4, CDC40, RPS6KA5, DCTPP1, LIN52, APOC3, KRT73, SCRN1, NEBL, ADIPOR1, EXOC5, CGGBP1, IFIT1,
MCUB, VWA8, ARHGAP5, LAGE3, GSTM3, PITX1, CAPZB, SDR16C5, GOSR1, PRPS1, DERL1, TPBG, ZMAT2, RPLP1, RPL6, RBM12, RAMAC, MCTS1, VMA12, PCYT1A, KAZN, MPHOSPH8, MAX, SELENBP1, SLC3A2,
ATAD2B, TSNAX, RPL3, SEC16A, PHKA2, SERGEF, CANT1, NAA10, ARPC1B, BTRC, ERF, KDM2A

Link: https://depmap.org/portal/cell_line/U87MG_CENTRAL_NERVOUS_SYSTEM
